Isolated congenital sclerocornea
Homo sapiens, Orphanet rare diseases and associated genes

A rare corneal disorder characterized by non-inflammatory, non-progressive, bilateral ingrowth of vascularized, opaque scleral tissue into the peripheral cornea, obliterating the corneoscleral limbus and scleral sulcus. The condition is not associated with other ocular abnormalities.

Identifier: ORPHA:91490
Parent terms: is a Corneodysgenesis

Associated genes (1):
- GJA8 (gap junction protein alpha 8): disease-causing germline mutation(s), PMID:28455998
